Organism: Homo sapiens
Source: miEAA, NPInter precursor

microRNAs (1):
- hsa-mir-1301

microRNA set: ARIH2
